GO term: lateral motor column neuron migration
Species: Bos taurus
Database: Gene Ontology annotations
Description: The orderly movement of a lateral motor column neuron from one site to another. A lateral motor column neuron is a motor neuron that is generated only on limb levels and send axons into the limb mesenchyme.
Identifier: GO:0097477
Parent terms: is a spinal cord motor neuron migration
Aspect: biological process
Evidence codes: IEA electronic annotation

Genes annotated directly (1):
- RELN (reelin): involved in, IEA
